Gene list: regulation of nuclease activity
Species: Homo sapiens
Database: Harmonizome dataset GO Biological Process Annotations 2015
Description: Any process that modulates the frequency, rate or extent of nuclease activity, the hydrolysis of ester linkages within nucleic acids. (Gene Ontology, GO_0032069)
Link: http://amigo.geneontology.org/amigo/term/GO:0032069
Set type: biological process

Genes (75):
- EXTL3 (exostosin like glycosyltransferase 3)
- GSK3A (glycogen synthase kinase 3 alpha)
- CXXC1 (CXXC finger protein 1)
- SRPRA (SRP receptor subunit alpha)
- GOSR2 (golgi SNAP receptor complex member 2)
- VAPB (VAMP associated protein B and C)
- DNAJB11 (DnaJ heat shock protein family (Hsp40) member B11)
- SERP1 (stress associated endoplasmic reticulum protein 1)
- HMGB2 (high mobility group box 2)
- WFS1 (wolframin ER transmembrane glycoprotein)
- TATDN2 (TatD DNase domain containing 2)
- TPP1 (tripeptidyl peptidase 1)
- PDIA6 (protein disulfide isomerase family A member 6)
- DDX11 (DEAD/H-box helicase 11)
- YIF1A (Yip1 interacting factor homolog A, membrane trafficking protein)
- CUL7 (cullin 7)
- SYVN1 (synoviolin 1)
- ASNS (asparagine synthetase (glutamine-hydrolyzing))
- ATP6V0D1 (ATPase H+ transporting V0 subunit d1)
- XBP1 (X-box binding protein 1)
- CALR (calreticulin)
- PDIA5 (protein disulfide isomerase family A member 5)
- MBTPS2 (membrane bound transcription factor peptidase, site 2)
- SHC1 (SHC adaptor protein 1)
- PARP16 (poly(ADP-ribose) polymerase family member 16)
- CXCL8 (C-X-C motif chemokine ligand 8)
- KLHDC3 (kelch domain containing 3)
- DDIT3 (DNA damage inducible transcript 3)
- HDGF (heparin binding growth factor)
- DAB2IP (DAB2 interacting protein)
- HYOU1 (hypoxia up-regulated 1)
- ATF6 (activating transcription factor 6)
- BAK1 (BCL2 antagonist/killer 1)
- FKBP14 (FKBP prolyl isomerase 14)
- WIPI1 (WD repeat domain, phosphoinositide interacting 1)
- HERPUD1 (homocysteine inducible ER protein with ubiquitin like domain 1)
- EIF2AK3 (eukaryotic translation initiation factor 2 alpha kinase 3)
- ATF4 (activating transcription factor 4)
- PCNA (proliferating cell nuclear antigen)
- KDELR3 (KDEL endoplasmic reticulum protein retention receptor 3)
- EIF2S1 (eukaryotic translation initiation factor 2 subunit alpha)
- PPP2R5B (protein phosphatase 2 regulatory subunit B'beta)
- ADD1 (adducin 1)
- GZMA (granzyme A)
- SRPRB (SRP receptor subunit beta)
- SSR1 (signal sequence receptor subunit 1)
- ERN1 (endoplasmic reticulum to nucleus signaling 1)
- DNAJB9 (DnaJ heat shock protein family (Hsp40) member B9)
- SIRT1 (sirtuin 1)
- DCTN1 (dynactin subunit 1)
- NEIL1 (nei like DNA glycosylase 1)
- HSPA5 (heat shock protein family A (Hsp70) member 5)
- DNAJC3 (DnaJ heat shock protein family (Hsp40) member C3)
- MYDGF (myeloid derived growth factor)
- OAS3 (2'-5'-oligoadenylate synthetase 3)
- IGFBP1 (insulin like growth factor binding protein 1)
- ACADVL (acyl-CoA dehydrogenase very long chain)
- ARFGAP1 (ARF GTPase activating protein 1)
- TSPYL2 (TSPY like 2)
- CTDSP2 (CTD small phosphatase 2)
- LMNA (lamin A/C)
- EDEM1 (ER degradation enhancing alpha-mannosidase like protein 1)
- GFPT1 (glutamine--fructose-6-phosphate transaminase 1)
- PREB (prolactin regulatory element binding)
- SEC31A (SEC31 homolog A, COPII component)
- ATF3 (activating transcription factor 3)
- TLN1 (talin 1)
- BAX (BCL2 associated X, apoptosis regulator)
- ZBTB17 (zinc finger and BTB domain containing 17)
- CCL2 (C-C motif chemokine ligand 2)
- HSP90B1 (heat shock protein 90 beta family member 1)
- PTPN1 (protein tyrosine phosphatase non-receptor type 1)
- NPM1 (nucleophosmin 1)
- TMBIM6 (transmembrane BAX inhibitor motif containing 6)
- MBTPS1 (membrane bound transcription factor peptidase, site 1)
